Compounds and their targets, Probes & Drugs
Organism: Homo sapiens
Each line gives the genes, then the name.

P2RX2 (biochemical pActivity 5.53); P2RX3 (biochemical pActivity 5.53) -> DDTPA
P2RX2 (biochemical pActivity 5.7); P2RY4 (biochemical pActivity 4.3; cellular pActivity 5.4); P2RY2 (cellular pActivity 5.01) -> PSB-716
P2RX2 (biochemical pActivity 5.76); P2RY2 (antagonist; biochemical pActivity 4.66; cellular pActivity 4.68); P2RY4 (cellular pActivity 5.59) -> PSB-416
P2RX2 (biochemical pActivity 5.78); P2RX3 (biochemical pActivity 5.58) -> UTP
P2RX2 (biochemical pActivity 6.28; cellular pActivity 7.05); P2RX3 (biochemical pActivity 6.28; cellular pActivity 7.05) -> GEFAPIXANT
P2RX2 (biochemical pActivity 6.49); P2RX3 (biochemical pActivity 5.78) -> Ap3a
P2RX2 (biochemical pActivity 7.27); P2RX3 (biochemical pActivity 6.53) -> ADP, Beta S
P2RX2 (biochemical pActivity 7.35; cellular pActivity 8.2); P2RX3 (biochemical pActivity 7.35; cellular pActivity 8.2) -> Ro 51
P2RX2 (biochemical pActivity 7.61); P2RX3 (biochemical pActivity 7.39) -> ATP,Gamma S
P2RX2 (biochemical pActivity 7.79); P2RX3 (biochemical pActivity 8.32) -> AP6A
P2RX2 (biochemical pActivity 8.34); P2RX3 (biochemical pActivity 8.11) -> AP4A
P2RX2 (biochemical pActivity 8.66); P2RX3 (biochemical pActivity 8.09) -> ATP, 2-meS
P2RX2 (cellular pActivity 5.3); P2RX3 (cellular pActivity 5.3) -> P2X3 antagonist 34
P2RX2 (cellular pActivity 5.4); P2RX3 (cellular pActivity 5.57) -> PD197730
P2RX2 (cellular pActivity 5.7); P2RX3 (cellular pActivity 5.7) -> RO-3
P2RX2 (cellular pActivity 5.9); P2RX3 (cellular pActivity 5.9) -> Eliapixant
P2RX3 (antagonist; biochemical pActivity 7.6; drug target) -> CAMLIPIXANT
P2RX3 (antagonist; biochemical pActivity 8.38; cellular pActivity 8.38) -> Sivopixant
P2RX3 (antagonist; biochemical pActivity 8.9); P2RX1 (antagonist; biochemical pActivity 8.9) -> TNP-ATP
P2RX3 (biochemical pActivity 5.46); P2RX4 (biochemical pActivity 7.56); P2RX2 (biochemical pActivity 5.4) -> PPADS
P2RX3 (biochemical pActivity 6.29; cellular pActivity 5.8); TIMP3 (cellular pActivity 8.16) -> NF 110
P2RX3 (biochemical pActivity 6.74); P2RX2 (biochemical pActivity 7.33) -> dATP
P2RX3 (biochemical pActivity 7.77) -> EVT-401
P2RX3 (biochemical pActivity 7.98); P2RX2 (biochemical pActivity 7.87) -> Ap5a
P2RX3 (biochemical pActivity 8.05); P2RX2 (biochemical pActivity 8.0) -> ATP, alpha, beta methylene
P2RX3 (cellular pActivity 5.0); P2RX1 (cellular pActivity 5.19); P2RX4 (antagonist; biochemical pActivity 6.7; cellular pActivity 6.72) -> PSB-12054
P2RX3 (cellular pActivity 5.37); P2RX2 (cellular pActivity 6.44); P2RX1 (cellular pActivity 5.19) -> PD192561
P2RX3 (cellular pActivity 7.08) -> Cyclic LVVYPWT
P2RX3 (cellular pActivity 7.22) -> CHEMBL3091630
P2RX3 (cellular pActivity 7.49) -> LAVYPWT
P2RX3 (cellular pActivity 7.7) -> PD234219
P2RX3 (cellular pActivity 7.84) -> AVVYPWT
P2RX4 (antagonist; biochemical pActivity 5.5; cellular pActivity 5.43) -> PD021674
P2RX4 (antagonist; biochemical pActivity 5.5; cellular pActivity 5.86) -> PSB-12062
P2RX4 (antagonist; biochemical pActivity 6.6) -> NP-1815-PX
P2RX4 (biochemical pActivity 5.41); P2RY1 (biochemical pActivity 5.54) -> MRS-2160
P2RX4 (biochemical pActivity 7.11) -> BROMOPHENOL BLUE
P2RX4 (cellular pActivity 4.63) -> N-Benzoyldibenz[b,f]azepine
P2RX4 (cellular pActivity 4.98) -> ADENOSINE TRIPHOSPHATE
P2RX4 (cellular pActivity 6.22) -> NP-1815-PX
